Splenic Littoral Cell - Spleen
Homo sapiens, Enrichr library HuBMAP ASCTplusB augmented 2022

Set type: marker genes of a cell type
Resource: https://hubmapconsortium.github.io/ccf-asct-reporter/

Genes (112):
AC255361.1, ACKR1, ADAMTS5, ADGRF5, ADGRL4, AGTR1, AMOTL2, APLNR, BGN, C1QA, C1QB, C1QC, C7, CACNA2D1, CALD1, CCL14, CCM2L, CCN2, CD14, CD34, CD3E, CD8A, CDH5, CNTFR, COL12A1,
COL3A1, COL4A1, COL4A2, CR2, CSF1R, DSC2, EDNRB, EFEMP1, EGFR, EPB41L3, FHOD1, FIBIN, FPR1, GASK1B, GJA5, GPIHBP1, GUCY1A2, HCK, HEPH, HK3, HMOX1, HOXD3, HOXD8, HSPB8, ID4,
IGF2, IL34, ISLR, ITGA8, KCNJ8, KIRREL1, LIFR, LILRA1, LILRB2, LILRB5, LIMCH1, LMOD1, MARCO, MRC1, MRGPRF, MS4A7, MXRA5, NES, NFAM1, NKX2-3, NPY1R, NPY5R, NR2F2, NR5A1, NTN4,
PCDH17, PECAM1, PGR, PLVAP, PTPRC, RARRES2, RASL12, RBP7, ROBO4, S100A16, SEMA3F, SERPINA5, SFRP1, SH2B3, SHANK3, SIRPA, SLC15A3, SLC1A3, SLC7A2, SLIT2, SOX17, SPARCL1, SRPX2, STAB2, SVEP1,
TBC1D9, TCIM, TEK, THBD, TLR8, TLX1, TM4SF1, TM4SF18, TSPAN12, VSIG4, VWF, YAP1
